# rno03420 Nucleotide excision repair

Organism: Rattus norvegicus
Source: miEAA, miRWalk Pathways mature

microRNAs (1):
- rno-miR-21-5p
